peripartum cardiomyopathy
Xenopus tropicalis, Alliance of Genome Resources disease annotations

A dilated cardiomyopathy that is characterized by a weakness of the heart muscle that begins sometime during the final month of pregnancy through about five months after delivery.

Identifier: DOID:9997
Synonyms: antepartum peripartum cardiomyopathy; postpartum peripartum cardiomyopathy
Parent terms: is a dilated cardiomyopathy
Evidence codes: IEA electronic annotation

Associated genes (2):
- stat3 (signal transducer and activator of transcription 3 gene 1): implicated via orthology, IEA based on Stat3 (Mmu)
- stat3.2 (signal transducer and activator of transcription 3, gene 2): implicated via orthology, IEA based on Stat3 (Mmu)
